Organism: Oryza sativa
Source: Plant Cell Marker DataBase (part 2 of 3)
Tissue: root epidermis

Markers, scrna-seq evidence, continued:
LOC_Os02g53040.1, LOC_Os02g53100, LOC_Os02g53100.1, LOC_Os02g53110, LOC_Os02g53110.1, LOC_Os02g53210, LOC_Os02g53210.1, LOC_Os02g53320.1, LOC_Os02g53320.2, LOC_Os02g53420, LOC_Os02g53660, LOC_Os02g53790, LOC_Os02g53860, LOC_Os02g53860.1, LOC_Os02g53870, LOC_Os02g54080, LOC_Os02g54150, LOC_Os02g54160, LOC_Os02g54160.1, LOC_Os02g54340, LOC_Os02g54340.1, LOC_Os02g54470.1, LOC_Os02g54530, LOC_Os02g54530.1, LOC_Os02g54730,
LOC_Os02g54820, LOC_Os02g54820.1, LOC_Os02g54880, LOC_Os02g54890.1, LOC_Os02g54890.2, LOC_Os02g54890.3, LOC_Os02g54990, LOC_Os02g55134.1, LOC_Os02g55140, LOC_Os02g55140.1, LOC_Os02g55200, LOC_Os02g55560, LOC_Os02g55590, LOC_Os02g55600.1, LOC_Os02g55640.1, LOC_Os02g55880.1, LOC_Os02g55910, LOC_Os02g55910.1, LOC_Os02g56250.1, LOC_Os02g56310, LOC_Os02g56480, LOC_Os02g56550, LOC_Os02g56720.1, LOC_Os02g56750.1, LOC_Os02g56850,
LOC_Os02g56900, LOC_Os02g57150.1, LOC_Os02g57190, LOC_Os02g57220, LOC_Os02g57260, LOC_Os02g57260.1, LOC_Os02g57280, LOC_Os02g57400, LOC_Os02g57400.1, LOC_Os02g57400.2, LOC_Os02g57450, LOC_Os02g57510, LOC_Os02g57540.1, LOC_Os02g57600, LOC_Os02g57610, LOC_Os02g57640, LOC_Os02g58030, LOC_Os02g58324, LOC_Os02g58380, LOC_Os02g58520, LOC_Os02g58530, LOC_Os02g58670, LOC_Os03g01810, LOC_Os03g01900.1, LOC_Os03g01960,
LOC_Os03g01960.1, LOC_Os03g02010, LOC_Os03g02040, LOC_Os03g02040.1, LOC_Os03g02070, LOC_Os03g02150, LOC_Os03g02300, LOC_Os03g02400, LOC_Os03g02514, LOC_Os03g02771, LOC_Os03g03034, LOC_Os03g03164, LOC_Os03g03164.1, LOC_Os03g03180, LOC_Os03g03200, LOC_Os03g03540, LOC_Os03g03550, LOC_Os03g03600, LOC_Os03g03660, LOC_Os03g03770, LOC_Os03g03770.1, LOC_Os03g03830, LOC_Os03g03860, LOC_Os03g04130, LOC_Os03g04130.1,
LOC_Os03g04210, LOC_Os03g04410, LOC_Os03g04410.1, LOC_Os03g04590.1, LOC_Os03g04930, LOC_Os03g04960, LOC_Os03g05020, LOC_Os03g05060, LOC_Os03g05290.1, LOC_Os03g05500, LOC_Os03g05500.1, LOC_Os03g05520.1, LOC_Os03g05570.1, LOC_Os03g05640, LOC_Os03g05640.1, LOC_Os03g05730.1, LOC_Os03g05812, LOC_Os03g05812.1, LOC_Os03g05820, LOC_Os03g06000.1, LOC_Os03g06020, LOC_Os03g06040, LOC_Os03g06040.1, LOC_Os03g06050, LOC_Os03g06090,
LOC_Os03g06570, LOC_Os03g06710.2, LOC_Os03g06710.3, LOC_Os03g07120, LOC_Os03g07430, LOC_Os03g07430.1, LOC_Os03g07450, LOC_Os03g07590.2, LOC_Os03g07880, LOC_Os03g08020.1, LOC_Os03g08050.1, LOC_Os03g08100.1, LOC_Os03g08170, LOC_Os03g08250, LOC_Os03g08250.1, LOC_Os03g08280, LOC_Os03g08390, LOC_Os03g08460, LOC_Os03g08470, LOC_Os03g08490, LOC_Os03g08500, LOC_Os03g08500.1, LOC_Os03g08550, LOC_Os03g08550.1, LOC_Os03g08600,
LOC_Os03g08600.1, LOC_Os03g08630, LOC_Os03g08840, LOC_Os03g08999, LOC_Os03g08999.1, LOC_Os03g09020, LOC_Os03g09210, LOC_Os03g09220, LOC_Os03g09250, LOC_Os03g09280, LOC_Os03g09290, LOC_Os03g09850, LOC_Os03g09850.1, LOC_Os03g09880, LOC_Os03g09940, LOC_Os03g09940.1, LOC_Os03g09970, LOC_Os03g10050.1, LOC_Os03g10220, LOC_Os03g10240, LOC_Os03g10240.1, LOC_Os03g10370, LOC_Os03g10510, LOC_Os03g10510.1, LOC_Os03g10620,
LOC_Os03g10820, LOC_Os03g10860, LOC_Os03g11060, LOC_Os03g11060.1, LOC_Os03g11100, LOC_Os03g11140, LOC_Os03g11210, LOC_Os03g11290, LOC_Os03g11330, LOC_Os03g11410, LOC_Os03g11410.1, LOC_Os03g11440, LOC_Os03g11440.1, LOC_Os03g11530, LOC_Os03g11530.1, LOC_Os03g11530.2, LOC_Os03g11570, LOC_Os03g11570.1, LOC_Os03g11650, LOC_Os03g11970.1, LOC_Os03g12250, LOC_Os03g12290.1, LOC_Os03g12350, LOC_Os03g12510, LOC_Os03g12590,
LOC_Os03g12670, LOC_Os03g12680, LOC_Os03g12680.1, LOC_Os03g12690, LOC_Os03g12820.1, LOC_Os03g12990.1, LOC_Os03g13050.1, LOC_Os03g13050.2, LOC_Os03g13140.1, LOC_Os03g13150, LOC_Os03g13170.1, LOC_Os03g13200, LOC_Os03g13220, LOC_Os03g13380, LOC_Os03g13460, LOC_Os03g13460.1, LOC_Os03g13520, LOC_Os03g13520.1, LOC_Os03g13950, LOC_Os03g14000, LOC_Os03g14250, LOC_Os03g14270, LOC_Os03g14370, LOC_Os03g14450.1, LOC_Os03g14570,
LOC_Os03g14590, LOC_Os03g14610, LOC_Os03g14690, LOC_Os03g14730, LOC_Os03g14840, LOC_Os03g14880.1, LOC_Os03g14880.2, LOC_Os03g15050.1, LOC_Os03g15440, LOC_Os03g15460, LOC_Os03g15460.1, LOC_Os03g15630, LOC_Os03g15840, LOC_Os03g15940, LOC_Os03g15940.1, LOC_Os03g15950, LOC_Os03g16150, LOC_Os03g16150.1, LOC_Os03g16160, LOC_Os03g16220, LOC_Os03g16290, LOC_Os03g16350, LOC_Os03g16390, LOC_Os03g16410.1, LOC_Os03g16480,
LOC_Os03g16670.1, LOC_Os03g16760, LOC_Os03g16780, LOC_Os03g16980, LOC_Os03g16980.1, LOC_Os03g16980.2, LOC_Os03g17100.1, LOC_Os03g17150, LOC_Os03g17480, LOC_Os03g17690.1, LOC_Os03g17740, LOC_Os03g17760, LOC_Os03g17790, LOC_Os03g17800, LOC_Os03g17850, LOC_Os03g17860, LOC_Os03g17870.1, LOC_Os03g17870.2, LOC_Os03g17900, LOC_Os03g18110, LOC_Os03g18130, LOC_Os03g18130.1, LOC_Os03g18140, LOC_Os03g18170, LOC_Os03g18180.1,
LOC_Os03g18360, LOC_Os03g18400.1, LOC_Os03g18420, LOC_Os03g18454, LOC_Os03g18500, LOC_Os03g18570.1, LOC_Os03g18590, LOC_Os03g18600, LOC_Os03g18850, LOC_Os03g18850.1, LOC_Os03g18890, LOC_Os03g18890.1, LOC_Os03g18980, LOC_Os03g18980.1, LOC_Os03g19070, LOC_Os03g19200, LOC_Os03g19260, LOC_Os03g19260.1, LOC_Os03g19270, LOC_Os03g19275, LOC_Os03g19280, LOC_Os03g19330, LOC_Os03g19410, LOC_Os03g19452, LOC_Os03g19452.1,
LOC_Os03g19500, LOC_Os03g19500.1, LOC_Os03g19580, LOC_Os03g19670, LOC_Os03g19680, LOC_Os03g19700, LOC_Os03g19890.1, LOC_Os03g19890.2, LOC_Os03g19990, LOC_Os03g19990.1, LOC_Os03g20010, LOC_Os03g20090, LOC_Os03g20290.1, LOC_Os03g20330, LOC_Os03g20340, LOC_Os03g20370, LOC_Os03g20420, LOC_Os03g20420.1, LOC_Os03g20470, LOC_Os03g20500.1, LOC_Os03g20780, LOC_Os03g20860, LOC_Os03g20870, LOC_Os03g21030.1, LOC_Os03g21210,
LOC_Os03g21230, LOC_Os03g21380.1, LOC_Os03g21620, LOC_Os03g21640, LOC_Os03g21680, LOC_Os03g21940.1, LOC_Os03g21950, LOC_Os03g21950.1, LOC_Os03g22140, LOC_Os03g22340.1, LOC_Os03g22420, LOC_Os03g22460.1, LOC_Os03g22680, LOC_Os03g22680.1, LOC_Os03g22800, LOC_Os03g22950.1, LOC_Os03g22950.2, LOC_Os03g23030, LOC_Os03g23950, LOC_Os03g24160, LOC_Os03g24220, LOC_Os03g24450, LOC_Os03g24580, LOC_Os03g24600, LOC_Os03g24600.1,
LOC_Os03g24920.1, LOC_Os03g25030, LOC_Os03g25040.1, LOC_Os03g25280.1, LOC_Os03g25300, LOC_Os03g25300.1, LOC_Os03g25320, LOC_Os03g25320.1, LOC_Os03g25440, LOC_Os03g26450, LOC_Os03g27010, LOC_Os03g27230, LOC_Os03g27310, LOC_Os03g27310.1, LOC_Os03g27360, LOC_Os03g27370, LOC_Os03g27450, LOC_Os03g27780, LOC_Os03g27960, LOC_Os03g28040, LOC_Os03g28040.1, LOC_Os03g28080, LOC_Os03g28330, LOC_Os03g28400, LOC_Os03g28420,
LOC_Os03g28940, LOC_Os03g29240, LOC_Os03g29240.1, LOC_Os03g29350, LOC_Os03g29350.1, LOC_Os03g29360.1, LOC_Os03g29770, LOC_Os03g29850, LOC_Os03g29850.1, LOC_Os03g29920, LOC_Os03g29920.2, LOC_Os03g30250, LOC_Os03g30290, LOC_Os03g30430, LOC_Os03g30460, LOC_Os03g30830, LOC_Os03g31170, LOC_Os03g31480, LOC_Os03g31480.1, LOC_Os03g32170, LOC_Os03g32230, LOC_Os03g35873.1, LOC_Os03g36650, LOC_Os03g36730, LOC_Os03g36931,
LOC_Os03g37010, LOC_Os03g37010.1, LOC_Os03g37090, LOC_Os03g37984, LOC_Os03g38050, LOC_Os03g38120.1, LOC_Os03g38720, LOC_Os03g40130, LOC_Os03g40130.1, LOC_Os03g40180.1, LOC_Os03g40194, LOC_Os03g40270, LOC_Os03g40930, LOC_Os03g41130, LOC_Os03g41390, LOC_Os03g42050, LOC_Os03g42100, LOC_Os03g42320, LOC_Os03g42464, LOC_Os03g42750, LOC_Os03g43400, LOC_Os03g43410, LOC_Os03g43650, LOC_Os03g43720, LOC_Os03g43910,
LOC_Os03g44170, LOC_Os03g44440, LOC_Os03g44450, LOC_Os03g44450.1, LOC_Os03g44560, LOC_Os03g44610, LOC_Os03g44610.1, LOC_Os03g44620, LOC_Os03g45260, LOC_Os03g45280, LOC_Os03g45280.1, LOC_Os03g45280.2, LOC_Os03g45344, LOC_Os03g46060, LOC_Os03g46060.1, LOC_Os03g46219.1, LOC_Os03g46330, LOC_Os03g46390, LOC_Os03g46490.1, LOC_Os03g46681, LOC_Os03g46770.1, LOC_Os03g47010, LOC_Os03g47034, LOC_Os03g47034.1, LOC_Os03g47034.2,
LOC_Os03g47059.1, LOC_Os03g47210.1, LOC_Os03g47500, LOC_Os03g47550, LOC_Os03g48030, LOC_Os03g48060, LOC_Os03g48080, LOC_Os03g48080.1, LOC_Os03g48180, LOC_Os03g48270, LOC_Os03g48390, LOC_Os03g48480, LOC_Os03g48480.1, LOC_Os03g48560, LOC_Os03g48626.1, LOC_Os03g48830.1, LOC_Os03g48930.1, LOC_Os03g48950, LOC_Os03g49270, LOC_Os03g49270.1, LOC_Os03g49270.2, LOC_Os03g49440.1, LOC_Os03g49770, LOC_Os03g50290, LOC_Os03g50340,
LOC_Os03g50480, LOC_Os03g50540, LOC_Os03g50540.1, LOC_Os03g50560, LOC_Os03g50744, LOC_Os03g50885, LOC_Os03g51000, LOC_Os03g51040, LOC_Os03g51050, LOC_Os03g51050.1, LOC_Os03g51080.1, LOC_Os03g51080.2, LOC_Os03g51110, LOC_Os03g51150, LOC_Os03g51160, LOC_Os03g51160.1, LOC_Os03g51390.1, LOC_Os03g51430, LOC_Os03g51600, LOC_Os03g51650.1, LOC_Os03g52150, LOC_Os03g52355, LOC_Os03g52370, LOC_Os03g52380, LOC_Os03g52390,
LOC_Os03g52630, LOC_Os03g52680, LOC_Os03g52690, LOC_Os03g52720.1, LOC_Os03g52780, LOC_Os03g52840, LOC_Os03g52940, LOC_Os03g53110, LOC_Os03g53150.1, LOC_Os03g53200, LOC_Os03g53230, LOC_Os03g53270, LOC_Os03g53270.1, LOC_Os03g53270.2, LOC_Os03g53280, LOC_Os03g53310, LOC_Os03g53590, LOC_Os03g53660, LOC_Os03g53740, LOC_Os03g53740.1, LOC_Os03g53845.1, LOC_Os03g53860, LOC_Os03g54050.2, LOC_Os03g54200, LOC_Os03g54621.1,
LOC_Os03g54621.2, LOC_Os03g54920, LOC_Os03g55070, LOC_Os03g55070.1, LOC_Os03g55070.2, LOC_Os03g55150.1, LOC_Os03g55380, LOC_Os03g55389, LOC_Os03g55410.1, LOC_Os03g55420.1, LOC_Os03g55430.1, LOC_Os03g55590, LOC_Os03g55830, LOC_Os03g55850, LOC_Os03g55850.1, LOC_Os03g55960.1, LOC_Os03g56190, LOC_Os03g56190.1, LOC_Os03g56260, LOC_Os03g56300, LOC_Os03g56300.1, LOC_Os03g56460, LOC_Os03g56790, LOC_Os03g56810, LOC_Os03g56810.1,
LOC_Os03g56810.2, LOC_Os03g56820, LOC_Os03g57040, LOC_Os03g57080, LOC_Os03g57120, LOC_Os03g57200.2, LOC_Os03g57320, LOC_Os03g57420, LOC_Os03g57460, LOC_Os03g57460.1, LOC_Os03g57500, LOC_Os03g57500.1, LOC_Os03g57520, LOC_Os03g57530, LOC_Os03g57880, LOC_Os03g58040, LOC_Os03g58050.1, LOC_Os03g58110.1, LOC_Os03g58150, LOC_Os03g58150.1, LOC_Os03g58240, LOC_Os03g58420, LOC_Os03g58430.1, LOC_Os03g58490, LOC_Os03g58620,
LOC_Os03g58630, LOC_Os03g58630.1, LOC_Os03g58700, LOC_Os03g58840, LOC_Os03g58910, LOC_Os03g59040, LOC_Os03g59060, LOC_Os03g59210, LOC_Os03g59210.1, LOC_Os03g59220, LOC_Os03g59220.1, LOC_Os03g59280, LOC_Os03g59310.1, LOC_Os03g59360.1, LOC_Os03g59430.1, LOC_Os03g59440.1, LOC_Os03g59440.2, LOC_Os03g59580, LOC_Os03g59580.1, LOC_Os03g59690, LOC_Os03g60090, LOC_Os03g60210.1, LOC_Os03g60300, LOC_Os03g60340, LOC_Os03g60340.1,
LOC_Os03g60400.1, LOC_Os03g60509, LOC_Os03g60509.1, LOC_Os03g60540.1, LOC_Os03g60589, LOC_Os03g60620.1, LOC_Os03g60700, LOC_Os03g60760.1, LOC_Os03g60870, LOC_Os03g60870.1, LOC_Os03g60950.1, LOC_Os03g61050, LOC_Os03g61210, LOC_Os03g61330.1, LOC_Os03g61340, LOC_Os03g61360, LOC_Os03g61360.1, LOC_Os03g61470.1, LOC_Os03g61590, LOC_Os03g61630, LOC_Os03g61630.1, LOC_Os03g61710, LOC_Os03g61930, LOC_Os03g61970, LOC_Os03g61990.1,
LOC_Os03g62200.1, LOC_Os03g62200.2, LOC_Os03g62420, LOC_Os03g62420.1, LOC_Os03g62600.1, LOC_Os03g62600.2, LOC_Os03g62790.1, LOC_Os03g63060, LOC_Os03g63250, LOC_Os03g63380, LOC_Os03g63390.1, LOC_Os03g63400.1, LOC_Os03g63420, LOC_Os03g63430, LOC_Os03g63430.1, LOC_Os03g63490, LOC_Os03g63504, LOC_Os03g63539.1, LOC_Os03g63710, LOC_Os03g63770, LOC_Os03g63860, LOC_Os03g63930, LOC_Os03g64030, LOC_Os03g64070, LOC_Os03g64230,
LOC_Os03g64264.1, LOC_Os03g64320, LOC_Os04g01160, LOC_Os04g01300, LOC_Os04g01300.1, LOC_Os04g01310, LOC_Os04g01320, LOC_Os04g01500.1, LOC_Os04g01674.1, LOC_Os04g01980, LOC_Os04g02354.1, LOC_Os04g02530.1, LOC_Os04g02580, LOC_Os04g02650, LOC_Os04g02670.1, LOC_Os04g02830.1, LOC_Os04g02900, LOC_Os04g03920.1, LOC_Os04g03980, LOC_Os04g04020, LOC_Os04g05080, LOC_Os04g08060, LOC_Os04g08060.1, LOC_Os04g08310, LOC_Os04g09570,
LOC_Os04g10240, LOC_Os04g11980, LOC_Os04g12010, LOC_Os04g12010.1, LOC_Os04g15840, LOC_Os04g16970, LOC_Os04g16970.1, LOC_Os04g17664, LOC_Os04g18090, LOC_Os04g19957, LOC_Os04g28180.1, LOC_Os04g28870, LOC_Os04g28870.1, LOC_Os04g28990, LOC_Os04g28990.1, LOC_Os04g30760, LOC_Os04g30800, LOC_Os04g31030, LOC_Os04g31070, LOC_Os04g31070.1, LOC_Os04g31110, LOC_Os04g31120, LOC_Os04g31120.1, LOC_Os04g31610.1, LOC_Os04g31924,
LOC_Os04g32043, LOC_Os04g32330, LOC_Os04g32550.1, LOC_Os04g32560, LOC_Os04g32560.1, LOC_Os04g32660, LOC_Os04g32660.1, LOC_Os04g32740.1, LOC_Os04g32820, LOC_Os04g32920.1, LOC_Os04g32950, LOC_Os04g32950.1, LOC_Os04g33070, LOC_Os04g33080, LOC_Os04g33110.1, LOC_Os04g33190, LOC_Os04g33210, LOC_Os04g33310, LOC_Os04g33420, LOC_Os04g33450, LOC_Os04g33450.1, LOC_Os04g33490, LOC_Os04g33520, LOC_Os04g33520.1, LOC_Os04g33530,
LOC_Os04g33749.1, LOC_Os04g33860.1, LOC_Os04g34100, LOC_Os04g34450, LOC_Os04g34590, LOC_Os04g34600, LOC_Os04g34600.1, LOC_Os04g35090.1, LOC_Os04g35130, LOC_Os04g35270, LOC_Os04g35300.1, LOC_Os04g35410, LOC_Os04g35540, LOC_Os04g35590, LOC_Os04g35750, LOC_Os04g36050, LOC_Os04g36246, LOC_Os04g36319, LOC_Os04g36632, LOC_Os04g36820.1, LOC_Os04g36859.1, LOC_Os04g36859.2, LOC_Os04g37500, LOC_Os04g37550, LOC_Os04g37670,
LOC_Os04g37690.1, LOC_Os04g37690.2, LOC_Os04g37700.1, LOC_Os04g37760.1, LOC_Os04g37769.1, LOC_Os04g37769.2, LOC_Os04g37890, LOC_Os04g37980.1, LOC_Os04g37990, LOC_Os04g38010, LOC_Os04g38220, LOC_Os04g38310, LOC_Os04g38320, LOC_Os04g38370, LOC_Os04g38540, LOC_Os04g38720, LOC_Os04g38870, LOC_Os04g38910, LOC_Os04g39054.1, LOC_Os04g39360.1, LOC_Os04g39600, LOC_Os04g39600.1, LOC_Os04g39610, LOC_Os04g39880.1, LOC_Os04g39880.2,
LOC_Os04g39980.1, LOC_Os04g39994, LOC_Os04g40080, LOC_Os04g40090, LOC_Os04g40150, LOC_Os04g40150.1, LOC_Os04g40510, LOC_Os04g40600, LOC_Os04g40600.1, LOC_Os04g40600.2, LOC_Os04g40630, LOC_Os04g40630.1, LOC_Os04g40700.1, LOC_Os04g40850, LOC_Os04g40850.1, LOC_Os04g40874, LOC_Os04g40950.1, LOC_Os04g41229, LOC_Os04g41460, LOC_Os04g41540, LOC_Os04g41710, LOC_Os04g41810, LOC_Os04g41970.1, LOC_Os04g41970.2, LOC_Os04g42064,
LOC_Os04g42064.1, LOC_Os04g42090.1, LOC_Os04g42134, LOC_Os04g42250, LOC_Os04g42310, LOC_Os04g42310.1, LOC_Os04g42420, LOC_Os04g42980, LOC_Os04g43020, LOC_Os04g43070, LOC_Os04g43070.1, LOC_Os04g43290, LOC_Os04g43310, LOC_Os04g43534.1, LOC_Os04g43760.1, LOC_Os04g43910, LOC_Os04g44420, LOC_Os04g44430, LOC_Os04g44510, LOC_Os04g44510.1, LOC_Os04g44530, LOC_Os04g44670, LOC_Os04g44820, LOC_Os04g44820.1, LOC_Os04g44820.2,
LOC_Os04g45070, LOC_Os04g45140, LOC_Os04g45280.1, LOC_Os04g45290, LOC_Os04g45290.1, LOC_Os04g45340, LOC_Os04g45510, LOC_Os04g45520, LOC_Os04g45590, LOC_Os04g45590.1, LOC_Os04g45590.2, LOC_Os04g45670, LOC_Os04g45690, LOC_Os04g45690.1, LOC_Os04g45910, LOC_Os04g45910.1, LOC_Os04g45970, LOC_Os04g45970.1, LOC_Os04g45970.2, LOC_Os04g46650, LOC_Os04g46750, LOC_Os04g46880, LOC_Os04g46910, LOC_Os04g46940, LOC_Os04g46960,
LOC_Os04g47220.1, LOC_Os04g47450, LOC_Os04g47530, LOC_Os04g47970, LOC_Os04g47990.1, LOC_Os04g48010, LOC_Os04g48050, LOC_Os04g48130, LOC_Os04g48130.1, LOC_Os04g48230, LOC_Os04g48480, LOC_Os04g48730.1, LOC_Os04g48750, LOC_Os04g48790, LOC_Os04g49060, LOC_Os04g49110, LOC_Os04g49370, LOC_Os04g49370.1, LOC_Os04g49510, LOC_Os04g49550, LOC_Os04g49660, LOC_Os04g49680, LOC_Os04g49970.1, LOC_Os04g49980, LOC_Os04g50030,
LOC_Os04g50030.1, LOC_Os04g50204, LOC_Os04g50204.1, LOC_Os04g50216, LOC_Os04g50864, LOC_Os04g50920, LOC_Os04g50920.1, LOC_Os04g50970, LOC_Os04g50970.1, LOC_Os04g50990.1, LOC_Os04g51370, LOC_Os04g51580, LOC_Os04g51610, LOC_Os04g51610.1, LOC_Os04g51630.1, LOC_Os04g51710, LOC_Os04g52090, LOC_Os04g52130, LOC_Os04g52270, LOC_Os04g52320, LOC_Os04g52370, LOC_Os04g52390, LOC_Os04g52390.1, LOC_Os04g52400, LOC_Os04g52500,
LOC_Os04g52500.1, LOC_Os04g52504.1, LOC_Os04g52670, LOC_Os04g52700, LOC_Os04g52700.1, LOC_Os04g52800.1, LOC_Os04g52890, LOC_Os04g52900.1, LOC_Os04g52900.2, LOC_Os04g53230, LOC_Os04g53240, LOC_Os04g53240.1, LOC_Os04g53440, LOC_Os04g53560.1, LOC_Os04g53580, LOC_Os04g53710, LOC_Os04g53710.1, LOC_Os04g53760, LOC_Os04g53760.1, LOC_Os04g54360, LOC_Os04g54390, LOC_Os04g54800, LOC_Os04g54810, LOC_Os04g54870, LOC_Os04g55040,
LOC_Os04g55040.1, LOC_Os04g55060, LOC_Os04g55200, LOC_Os04g55224, LOC_Os04g55410.1, LOC_Os04g55510, LOC_Os04g55510.1, LOC_Os04g55520, LOC_Os04g55650, LOC_Os04g55850.1, LOC_Os04g55930, LOC_Os04g55940, LOC_Os04g55960, LOC_Os04g56100.1, LOC_Os04g56100.2, LOC_Os04g56160, LOC_Os04g56160.1, LOC_Os04g56400, LOC_Os04g56400.1, LOC_Os04g56520.1, LOC_Os04g56520.2, LOC_Os04g56620, LOC_Os04g56646, LOC_Os04g56740, LOC_Os04g57140,
LOC_Os04g57200, LOC_Os04g57290, LOC_Os04g57370, LOC_Os04g57420, LOC_Os04g57440, LOC_Os04g57440.1, LOC_Os04g57560, LOC_Os04g57560.1, LOC_Os04g57680, LOC_Os04g57760, LOC_Os04g57860, LOC_Os04g57890, LOC_Os04g57970, LOC_Os04g58100, LOC_Os04g58180, LOC_Os04g58190, LOC_Os04g58280, LOC_Os04g58280.1, LOC_Os04g58330, LOC_Os04g58380, LOC_Os04g58564, LOC_Os04g58570, LOC_Os04g58570.1, LOC_Os04g58580, LOC_Os04g58700,
LOC_Os04g58750, LOC_Os04g58750.1, LOC_Os04g58800, LOC_Os04g58800.2, LOC_Os04g58810, LOC_Os04g58860.2, LOC_Os04g58960, LOC_Os04g59140, LOC_Os04g59330, LOC_Os04g59480, LOC_Os05g01090, LOC_Os05g01240, LOC_Os05g01280, LOC_Os05g01600, LOC_Os05g01710, LOC_Os05g01710.1, LOC_Os05g01760, LOC_Os05g01799.2, LOC_Os05g01810, LOC_Os05g01950.1, LOC_Os05g02240.1, LOC_Os05g02310, LOC_Os05g02310.1, LOC_Os05g02520, LOC_Os05g02530,
LOC_Os05g02790, LOC_Os05g02820, LOC_Os05g02940, LOC_Os05g02990, LOC_Os05g03040, LOC_Os05g03174, LOC_Os05g03174.1, LOC_Os05g03174.2, LOC_Os05g03190, LOC_Os05g03190.1, LOC_Os05g03480.1, LOC_Os05g03590, LOC_Os05g03860, LOC_Os05g03860.1, LOC_Os05g03860.2, LOC_Os05g03860.3, LOC_Os05g03960.1, LOC_Os05g03966, LOC_Os05g04000, LOC_Os05g04150, LOC_Os05g04380, LOC_Os05g04410.1, LOC_Os05g04440.1, LOC_Os05g04440.2, LOC_Os05g04450.1,
LOC_Os05g04450.2, LOC_Os05g04500, LOC_Os05g04510, LOC_Os05g04550, LOC_Os05g04550.1, LOC_Os05g04584, LOC_Os05g04690, LOC_Os05g04690.1, LOC_Os05g04820, LOC_Os05g04850, LOC_Os05g04960, LOC_Os05g05020.1, LOC_Os05g05560.1, LOC_Os05g05590, LOC_Os05g05710, LOC_Os05g05940, LOC_Os05g06110, LOC_Os05g06280, LOC_Os05g06350, LOC_Os05g06430, LOC_Os05g06440, LOC_Os05g06440.1, LOC_Os05g06460, LOC_Os05g06490, LOC_Os05g06500,
LOC_Os05g06500.1, LOC_Os05g06710.1, LOC_Os05g06710.2, LOC_Os05g06720, LOC_Os05g06720.1, LOC_Os05g06750, LOC_Os05g06750.1, LOC_Os05g06770.1, LOC_Os05g07060, LOC_Os05g07090, LOC_Os05g07090.1, LOC_Os05g07640, LOC_Os05g07650, LOC_Os05g07650.1, LOC_Os05g07650.2, LOC_Os05g07790, LOC_Os05g07810, LOC_Os05g08356, LOC_Os05g08420.1, LOC_Os05g08854, LOC_Os05g08960, LOC_Os05g09020, LOC_Os05g09440, LOC_Os05g09490, LOC_Os05g09550,
LOC_Os05g09550.1, LOC_Os05g09580, LOC_Os05g10780.1, LOC_Os05g10780.2, LOC_Os05g10940, LOC_Os05g11010, LOC_Os05g11120, LOC_Os05g11250, LOC_Os05g11710.1, LOC_Os05g11720, LOC_Os05g11780.1, LOC_Os05g11780.2, LOC_Os05g11950, LOC_Os05g11950.1, LOC_Os05g12210, LOC_Os05g12280, LOC_Os05g12481, LOC_Os05g13330, LOC_Os05g13580, LOC_Os05g13970, LOC_Os05g14180, LOC_Os05g15770, LOC_Os05g15770.1, LOC_Os05g16274.1, LOC_Os05g16740.1,
LOC_Os05g16744.1, LOC_Os05g19030, LOC_Os05g19040, LOC_Os05g19370.1, LOC_Os05g19570.1, LOC_Os05g19570.2, LOC_Os05g19600, LOC_Os05g19600.1, LOC_Os05g19670, LOC_Os05g19910, LOC_Os05g20050, LOC_Os05g20050.1, LOC_Os05g22940, LOC_Os05g23130.1, LOC_Os05g23130.2, LOC_Os05g23260, LOC_Os05g23600, LOC_Os05g23620, LOC_Os05g23620.1, LOC_Os05g23860, LOC_Os05g24550, LOC_Os05g24601, LOC_Os05g24610, LOC_Os05g24780.1, LOC_Os05g25180,
LOC_Os05g25310, LOC_Os05g25310.1, LOC_Os05g25850, LOC_Os05g25920, LOC_Os05g26210, LOC_Os05g26840, LOC_Os05g26840.1, LOC_Os05g27580, LOC_Os05g27790, LOC_Os05g27790.1, LOC_Os05g28730.1, LOC_Os05g28740, LOC_Os05g28750.1, LOC_Os05g28830, LOC_Os05g29000, LOC_Os05g29000.1, LOC_Os05g29170, LOC_Os05g29810.2, LOC_Os05g29900, LOC_Os05g29990, LOC_Os05g30500.1, LOC_Os05g30770, LOC_Os05g30870, LOC_Os05g30940, LOC_Os05g30970,
LOC_Os05g30980, LOC_Os05g30980.1, LOC_Os05g31490, LOC_Os05g31690, LOC_Os05g31750.1, LOC_Os05g31760, LOC_Os05g31770, LOC_Os05g32170.1, LOC_Os05g32210, LOC_Os05g32380, LOC_Os05g32544, LOC_Os05g32720, LOC_Os05g33270, LOC_Os05g33310, LOC_Os05g33360, LOC_Os05g33380.1, LOC_Os05g33380.2, LOC_Os05g33570, LOC_Os05g33610, LOC_Os05g33880, LOC_Os05g34070.1, LOC_Os05g34170, LOC_Os05g34325, LOC_Os05g34540, LOC_Os05g34540.1,
LOC_Os05g34710, LOC_Os05g34710.1, LOC_Os05g34830, LOC_Os05g35170, LOC_Os05g35190, LOC_Os05g35274, LOC_Os05g35444, LOC_Os05g35460.1, LOC_Os05g35460.2, LOC_Os05g35500.1, LOC_Os05g35710, LOC_Os05g35810, LOC_Os05g35830, LOC_Os05g35830.1, LOC_Os05g36260.2, LOC_Os05g36270, LOC_Os05g37200, LOC_Os05g37330.1, LOC_Os05g37390, LOC_Os05g37690, LOC_Os05g37690.1, LOC_Os05g37910, LOC_Os05g37910.1, LOC_Os05g37930, LOC_Os05g37930.1,
LOC_Os05g38040, LOC_Os05g38140, LOC_Os05g38180, LOC_Os05g38390, LOC_Os05g38400, LOC_Os05g38470, LOC_Os05g38520.1, LOC_Os05g38550.1, LOC_Os05g38610, LOC_Os05g38630, LOC_Os05g38690, LOC_Os05g38770, LOC_Os05g38830, LOC_Os05g38860, LOC_Os05g39054, LOC_Os05g39110, LOC_Os05g39350, LOC_Os05g39410, LOC_Os05g39580, LOC_Os05g39930.1, LOC_Os05g39930.2, LOC_Os05g39930.3, LOC_Os05g39960.1, LOC_Os05g40010, LOC_Os05g40020,
LOC_Os05g40420.1, LOC_Os05g40420.2, LOC_Os05g40770.1, LOC_Os05g40779.1, LOC_Os05g40780.1, LOC_Os05g40820.1, LOC_Os05g41000, LOC_Os05g41000.1, LOC_Os05g41060, LOC_Os05g41060.1, LOC_Os05g41110.1, LOC_Os05g41120, LOC_Os05g41120.1, LOC_Os05g41130, LOC_Os05g41130.1, LOC_Os05g41180, LOC_Os05g41180.1, LOC_Os05g41210.1, LOC_Os05g41210.2, LOC_Os05g41480, LOC_Os05g41670, LOC_Os05g41670.1, LOC_Os05g41780, LOC_Os05g41930, LOC_Os05g42000,
LOC_Os05g42000.1, LOC_Os05g42180, LOC_Os05g42190, LOC_Os05g42190.1, LOC_Os05g42190.2, LOC_Os05g42330, LOC_Os05g43040, LOC_Os05g43119, LOC_Os05g43119.1, LOC_Os05g43360, LOC_Os05g43530, LOC_Os05g43530.1, LOC_Os05g43540, LOC_Os05g43850, LOC_Os05g43994, LOC_Os05g44100, LOC_Os05g44170.1, LOC_Os05g44310, LOC_Os05g44560, LOC_Os05g44760, LOC_Os05g44930, LOC_Os05g44930.1, LOC_Os05g44970, LOC_Os05g44970.1, LOC_Os05g44990,
LOC_Os05g44990.1, LOC_Os05g45010, LOC_Os05g45070, LOC_Os05g45070.1, LOC_Os05g45070.2, LOC_Os05g45110, LOC_Os05g45110.1, LOC_Os05g45310, LOC_Os05g45450.1, LOC_Os05g45450.2, LOC_Os05g45710, LOC_Os05g45740, LOC_Os05g45900, LOC_Os05g45910, LOC_Os05g45950, LOC_Os05g46280, LOC_Os05g46450.1, LOC_Os05g46550, LOC_Os05g46580, LOC_Os05g46610, LOC_Os05g46610.1, LOC_Os05g46845.1, LOC_Os05g47660, LOC_Os05g47880.1, LOC_Os05g47980,
LOC_Os05g47980.1, LOC_Os05g48010.1, LOC_Os05g48020, LOC_Os05g48060, LOC_Os05g48210, LOC_Os05g48260, LOC_Os05g48270, LOC_Os05g48280, LOC_Os05g48330.1, LOC_Os05g48450, LOC_Os05g48620, LOC_Os05g48670, LOC_Os05g48800, LOC_Os05g48840, LOC_Os05g48850, LOC_Os05g48890, LOC_Os05g48890.1, LOC_Os05g48900, LOC_Os05g48980, LOC_Os05g48980.1, LOC_Os05g49020.1, LOC_Os05g49030.1, LOC_Os05g49140, LOC_Os05g49200, LOC_Os05g49200.1,
LOC_Os05g49260, LOC_Os05g49270, LOC_Os05g49270.1, LOC_Os05g49350.1, LOC_Os05g49370, LOC_Os05g49420, LOC_Os05g49880.1, LOC_Os05g50080, LOC_Os05g50100, LOC_Os05g50120, LOC_Os05g50230, LOC_Os05g50370, LOC_Os05g50370.1, LOC_Os05g50500, LOC_Os05g50510, LOC_Os05g50510.1, LOC_Os05g50510.2, LOC_Os05g50710.1, LOC_Os05g50710.3, LOC_Os05g50710.4, LOC_Os05g50800, LOC_Os05g50840, LOC_Os05g50910, LOC_Os05g50990, LOC_Os05g51390,
LOC_Os05g51390.1, LOC_Os05g51420, LOC_Os05g51530, LOC_Os05g51570, LOC_Os05g51780.1, LOC_Os06g01304.1, LOC_Os06g01480, LOC_Os06g01630, LOC_Os06g01660, LOC_Os06g01770, LOC_Os06g01920, LOC_Os06g01990, LOC_Os06g02210, LOC_Os06g02390, LOC_Os06g02490.1, LOC_Os06g02540, LOC_Os06g03520.1, LOC_Os06g03580.1, LOC_Os06g03580.2, LOC_Os06g03600, LOC_Os06g03640, LOC_Os06g03690, LOC_Os06g03760, LOC_Os06g03760.1, LOC_Os06g03770,
LOC_Os06g03800, LOC_Os06g03860, LOC_Os06g04230.1, LOC_Os06g04450, LOC_Os06g04460, LOC_Os06g04540, LOC_Os06g04540.1, LOC_Os06g04620.2, LOC_Os06g04650, LOC_Os06g04790.1, LOC_Os06g04790.2, LOC_Os06g04800, LOC_Os06g04889, LOC_Os06g04990, LOC_Os06g05000, LOC_Os06g05010, LOC_Os06g05034.1, LOC_Os06g05080, LOC_Os06g05130, LOC_Os06g05310, LOC_Os06g05480, LOC_Os06g05480.2, LOC_Os06g05690.1, LOC_Os06g05804, LOC_Os06g05804.1,
LOC_Os06g05880, LOC_Os06g05880.1, LOC_Os06g05930.1, LOC_Os06g06030.1, LOC_Os06g06030.2, LOC_Os06g06160, LOC_Os06g06160.1, LOC_Os06g06250, LOC_Os06g06250.1, LOC_Os06g06290.1, LOC_Os06g06340, LOC_Os06g06340.1, LOC_Os06g06350, LOC_Os06g06350.1, LOC_Os06g06760, LOC_Os06g06780, LOC_Os06g06790, LOC_Os06g06790.1, LOC_Os06g06980, LOC_Os06g06980.1, LOC_Os06g07090, LOC_Os06g07100, LOC_Os06g07140, LOC_Os06g07140.1, LOC_Os06g07560,
LOC_Os06g07560.1, LOC_Os06g07580.1, LOC_Os06g07600.1, LOC_Os06g07600.2, LOC_Os06g07780, LOC_Os06g07820, LOC_Os06g07830, LOC_Os06g07923, LOC_Os06g07969, LOC_Os06g07969.1, LOC_Os06g08080, LOC_Os06g08080.1, LOC_Os06g08190, LOC_Os06g08190.1, LOC_Os06g08210, LOC_Os06g08500, LOC_Os06g08540, LOC_Os06g08564.1, LOC_Os06g08720, LOC_Os06g08820, LOC_Os06g09270, LOC_Os06g09290, LOC_Os06g09390, LOC_Os06g09390.1, LOC_Os06g09450,
LOC_Os06g09630, LOC_Os06g09660, LOC_Os06g09840, LOC_Os06g09850, LOC_Os06g09850.1, LOC_Os06g09920, LOC_Os06g09920.1, LOC_Os06g09920.2, LOC_Os06g10170, LOC_Os06g10520, LOC_Os06g10520.1, LOC_Os06g10530, LOC_Os06g10610.1, LOC_Os06g10760, LOC_Os06g10810, LOC_Os06g10890.1, LOC_Os06g10960, LOC_Os06g11070, LOC_Os06g11130, LOC_Os06g11130.1, LOC_Os06g11135, LOC_Os06g11150, LOC_Os06g11240, LOC_Os06g11310.1, LOC_Os06g11430,
LOC_Os06g11450, LOC_Os06g11450.1, LOC_Os06g11490, LOC_Os06g11490.1, LOC_Os06g11510.1, LOC_Os06g11650.1, LOC_Os06g11660, LOC_Os06g11720, LOC_Os06g11730, LOC_Os06g11800.1, LOC_Os06g11860, LOC_Os06g11860.1, LOC_Os06g11980, LOC_Os06g12310.1, LOC_Os06g12310.2, LOC_Os06g12580, LOC_Os06g12790, LOC_Os06g12870, LOC_Os06g13030, LOC_Os06g13030.1, LOC_Os06g13060, LOC_Os06g13080, LOC_Os06g13080.1, LOC_Os06g13820, LOC_Os06g14370,
LOC_Os06g14370.2, LOC_Os06g14370.3, LOC_Os06g14390, LOC_Os06g14420, LOC_Os06g14420.2, LOC_Os06g14490, LOC_Os06g15360, LOC_Os06g15600, LOC_Os06g15600.1, LOC_Os06g15779, LOC_Os06g15990.1, LOC_Os06g16240, LOC_Os06g16260, LOC_Os06g16410, LOC_Os06g16420, LOC_Os06g16420.1, LOC_Os06g17870, LOC_Os06g17870.1, LOC_Os06g18010, LOC_Os06g19260, LOC_Os06g19370, LOC_Os06g19690, LOC_Os06g20150, LOC_Os06g20150.1, LOC_Os06g21140,
LOC_Os06g21410.1, LOC_Os06g21920, LOC_Os06g21920.1, LOC_Os06g21924, LOC_Os06g21950, LOC_Os06g22060, LOC_Os06g22080, LOC_Os06g22080.1, LOC_Os06g22810, LOC_Os06g22810.1, LOC_Os06g22870, LOC_Os06g22919, LOC_Os06g22960.1, LOC_Os06g23274, LOC_Os06g23290, LOC_Os06g23290.1, LOC_Os06g23430.1, LOC_Os06g23870, LOC_Os06g27560.1, LOC_Os06g27560.2, LOC_Os06g28550, LOC_Os06g29380, LOC_Os06g29470, LOC_Os06g29470.1, LOC_Os06g30500

Cell type: root epidermis, root epidermis
Plant Ontology: PO:0006036
